Organism: Homo sapiens
Source: Harmonizome dataset GWASdb SNP-Phenotype Associations
Set type: phenotype
Association: gene-phenotype associations by manual GWAS curation
Measurement: genetic association by data aggregation from genome-wide association and other genetic association studies

Genes (76):
CASR CSTA MIX23 CYP24A1 FAM162A DGKD CARS1 GCKR PARP9 KPNA1 WDR5B WDR81 ARID1B MIR22HG CD109 C11orf40 SERPINF2 PYGB RGS14 TUBA3C OPCML SYT6 SLCO3A1 SOX5 TRIM6
PLXNA4 TTC27 RALA USP13 OFCC1 RASSF6 RPH3AL IRF6 NELL1 RNF152 FAM187B ITGA11 SLC13A5 TMEM14A BCKDHB ZNF415 CPEB3 SGCZ EGFLAM TUBGCP3 UTP25 ZNF676 FAM13A ADAM12 DSCAM
KCNQ5 CNTN5 STAB2 DAPK1 KDSR CSMD1 FLT1 NCK2 EPHX1 PAK5 ARHGAP10 COL23A1 COG5 DIRC3 PTPRB GFRA2 KCNJ11 ZPR1 SPTBN1 MAST2 ABTB2 PTPN9 P3H2 ARHGEF3 TBX5
CAMK1D

Gene set: abnormality of calcium homeostasis
An abnormality of calcium ion homeostasis. (Human Phenotype Ontology, HP_0004363)
Link: http://jjwanglab.org/gwasdb/gwasdb2/gwasdb2/go_trait/HP:0004363
